Ccl2
Rattus norvegicus, miEAA, miRTarBase mature

microRNAs (2):
rno-miR-27b-3p rno-miR-190a-5p
